Organism: Homo sapiens
Source: MSigDB 2026.2.Hs, KEGG MEDICUS pathways

Members (29):
- ACTB (actin beta)
- ACTG1 (actin gamma 1)
- CDH1 (cadherin 1)
- CDH10 (cadherin 10)
- CDH11 (cadherin 11)
- CDH12 (cadherin 12)
- CDH13 (cadherin 13)
- CDH15 (cadherin 15)
- CDH16 (cadherin 16)
- CDH17 (cadherin 17)
- CDH18 (cadherin 18)
- CDH19 (cadherin 19)
- CDH2 (cadherin 2)
- CDH20 (cadherin 20)
- CDH22 (cadherin 22)
- CDH23 (cadherin related 23)
- CDH24 (cadherin 24)
- CDH26 (cadherin 26)
- CDH3 (cadherin 3)
- CDH4 (cadherin 4)
- CDH5 (cadherin 5)
- CDH6 (cadherin 6)
- CDH7 (cadherin 7)
- CDH8 (cadherin 8)
- CDH9 (cadherin 9)
- CTNNA1 (catenin alpha 1)
- CTNNA2 (catenin alpha 2)
- CTNNA3 (catenin alpha 3)
- CTNNB1 (catenin beta 1)

Set: KEGG_MEDICUS_REFERENCE_CLASICAL_CADHERIN_CATENIN_CELL_ADHESION_SYSTEM
Pathway Definition from KEGG: CDH == CDH -> CTNNB -> CTNNA -> (ACTB,ACTG1). Clasical cadherin-catenin cell adhesion system. Pathway ID: N01999. Pathway type: Reference. Pathway class: nt06549 Cadherin signaling.
Exact source: N01999
